Solute carrier family 49 (SLC49, FLVCR)
Homo sapiens, HGNC gene groups

References: PMID:23506900.

Identifier: HGNC group 2199
Parent terms: subgroup of Solute carrier families (SLC)

Members (4):
FLVCR1, FLVCR2, SLC49A3, SLC49A4
